Organism: Homo sapiens
Source: Harmonizome dataset GO Molecular Function Annotations 2025
Set type: molecular function
Association: gene-molecular function associations from curated gene annotations
Measurement: association by literature curation

Genes (8):
- RNF31 (ring finger protein 31)
- MINDY2 (MINDY lysine 48 deubiquitinase 2)
- ZFAND2B (zinc finger AN1-type containing 2B)
- IKBKE (inhibitor of nuclear factor kappa B kinase subunit epsilon)
- VCP (valosin containing protein)
- UBXN1 (UBX domain protein 1)
- UBQLN4 (ubiquilin 4)
- MINDY1 (MINDY lysine 48 deubiquitinase 1)

Gene list: K48-linked polyubiquitin modification-dependent protein binding
Link: http://amigo.geneontology.org/amigo/term/GO:0036435
